# Golgi organization

Organism: Macaca mulatta
Source: Gene Ontology annotations
Aspect: biological process
Evidence codes: IBA biological aspect of ancestor; IEA electronic annotation

A process that is carried out at the cellular level which results in the assembly, arrangement of constituent parts, or disassembly of the Golgi apparatus.

Genes annotated directly: involved in, IEA (36):
BAG5, CLASP1, CLASP2, COG1, COG3, COG5, CSNK1A1, DYNC2H1, F6TW34, FAM174B, FBXW8, GAK, GARIN4, HTT, LMAN1, MYO18A, OBSL1, OPTN, PRKD1, RAB1A, RAB2A, RAB2B, RAB30, RAB6B, RAB8A,
STX17, SYNE1, TMED2, TRAPPC11, TRAPPC12, TRAPPC8, USP6NL, VPS13B, ZFP69B, ZNF501, ZW10

Genes annotated directly: involved in, IBA; IEA (14):
- VPS51 (VPS51 subunit of GARP complex)
- COG6 (component of oligomeric golgi complex 6)
- COG2 (component of oligomeric golgi complex 2)
- ACBD3 (acyl-CoA binding domain containing 3)
- HACE1 (HECT domain and ankyrin repeat containing E3 ubiquitin protein ligase 1)
- ARFGEF1 (ADP ribosylation factor guanine nucleotide exchange factor 1)
- SURF4 (surfeit 4)
- TBC1D20 (TBC1 domain family member 20)
- LYSMD3 (LysM domain containing 3)
- PLEKHM2 (pleckstrin homology and RUN domain containing M2)
- TMED9 (transmembrane p24 trafficking protein 9)
- COG7 (component of oligomeric golgi complex 7)
- GORASP1 (golgi reassembly stacking protein 1)
- TMED10 (transmembrane p24 trafficking protein 10)

Genes annotated directly: involved in, IEA; IBA (7):
- ARHGAP21 (Rho GTPase activating protein 21)
- BLZF1 (basic leucine zipper nuclear factor 1)
- GOLGA5 (golgin A5)
- GOLPH3 (golgi phosphoprotein 3)
- GOLPH3L (golgi phosphoprotein 3 like)
- GORASP2 (golgi reassembly stacking protein 2)
- LRRK2 (leucine rich repeat kinase 2)

Genes annotated directly: involved in, IBA (35):
A0A5F7ZAX7, ATP8B1, ATP8B2, ATP8B3, ATP8B4, COG4, DYM, F7GDU5, GBF1, GOLGA2, HID1, HUWE1, LOC100427840, LOC100430266, LOC114679463, LOC695266, LOC698672, LOC706794, LOC707197, LOC713596, LOC715898, LOC716687, LOC720574, LOC722977, PI4K2A,
PI4K2B, TANGO2, TICAM2, TJAP1, TMED1, TMED3, TMED4, TMED6, TRIP11, VMP1

Further genes annotated to more specific terms (20):
BET1, FHDC1, GCC2, PDCD10, PLK3, PRMT5, SEC22B, STK25, STX5, TMED5, USO1, VAMP4, VAMP7, VCPIP1, VRK1, VTI1A, VTI1B, YIPF4, YIPF5, YWHAZ

Identifier: GO:0007030
Synonyms: Golgi apparatus organization; Golgi organisation
Parent terms: is a organelle organization; part of endomembrane system organization
Child terms with annotated genes: vesicle fusion with Golgi apparatus (8); Golgi inheritance (7); Golgi ribbon formation (10); Golgi disassembly (3); Golgi reassembly (4)
